Organism: Homo sapiens
Source: Probes & Drugs

Targets (218):
- AAK1: inhibitor; biochemical pActivity 5.88
- ABCD3: inhibitor; biochemical pActivity 5.9
- ABL1: inhibitor; biochemical pActivity 6.01
- ABL2: inhibitor; biochemical pActivity 6.09
- ACAD11: inhibitor; biochemical pActivity 5.89
- ACAD8: inhibitor; biochemical pActivity 5.7
- ACOX3: inhibitor; biochemical pActivity 5.94
- ACVR1: inhibitor; biochemical pActivity 6.2
- ACVR1B (activin A receptor type 1B): inhibitor; biochemical pActivity 6.23
- ADCK1: inhibitor; biochemical pActivity 6.1
- AGK: inhibitor; biochemical pActivity 5.85
- AKT1: inhibitor; biochemical pActivity 6.06
- AKT2: inhibitor; biochemical pActivity 6.11
- ARAF: inhibitor; biochemical pActivity 6.06
- ATM: inhibitor; biochemical pActivity 6.82
- ATR: inhibitor; biochemical pActivity 6.29
- AURKA: inhibitor; biochemical pActivity 6.23
- AURKB (aurora kinase B): inhibitor; biochemical pActivity 6.12
- AXL: inhibitor; biochemical pActivity 5.92
- BCR: inhibitor; biochemical pActivity 6.14
- BMP2K: inhibitor; biochemical pActivity 5.86
- BMPR1A: inhibitor; biochemical pActivity 6.23
- BMPR1B: inhibitor; biochemical pActivity 6.51
- BMPR2: inhibitor; biochemical pActivity 5.96
- BRAF: inhibitor; biochemical pActivity 5.73
- BTK: inhibitor; biochemical pActivity 6.14
- BUB1: inhibitor; biochemical pActivity 5.82
- CAMK2B: inhibitor; biochemical pActivity 6.29
- CAMK2D: inhibitor; biochemical pActivity 6.36
- CAMK2G: inhibitor; biochemical pActivity 6.42
- CAMKK2: inhibitor; biochemical pActivity 6.01
- CDC42BPA: inhibitor; biochemical pActivity 5.86
- CDC42BPB: inhibitor; biochemical pActivity 5.88
- CDC42BPG: inhibitor; biochemical pActivity 6.15
- CDK1: inhibitor; biochemical pActivity 5.93
- CDK12: inhibitor; biochemical pActivity 5.82
- CDK13: inhibitor; biochemical pActivity 5.68
- CDK16: inhibitor; biochemical pActivity 5.99
- CDK17: inhibitor; biochemical pActivity 6.12
- CDK2: inhibitor; biochemical pActivity 6.12
- CDK5: inhibitor; biochemical pActivity 6.0
- CDK7: inhibitor; biochemical pActivity 6.18
- CDK9: inhibitor; biochemical pActivity 6.01
- CHEK1: inhibitor; biochemical pActivity 5.74
- CIT: inhibitor; biochemical pActivity 5.88
- CLK1: inhibitor; biochemical pActivity 6.03
- CLK4: inhibitor; biochemical pActivity 5.86
- CSK: inhibitor; biochemical pActivity 6.02
- CSNK1A1: inhibitor; biochemical pActivity 6.11
- CSNK1D (casein kinase 1 delta): inhibitor; biochemical pActivity 6.15
- CSNK1E (casein kinase 1 epsilon): inhibitor; biochemical pActivity 5.95
- CSNK1G1: inhibitor; biochemical pActivity 6.15
- CSNK1G3: inhibitor; biochemical pActivity 5.99
- CSNK2A1: inhibitor; biochemical pActivity 5.85
- CSNK2A3: inhibitor; biochemical pActivity 5.85
- DCK: inhibitor; biochemical pActivity 6.01
- DCTPP1: inhibitor; biochemical pActivity 5.93
- DDR1: inhibitor; biochemical pActivity 6.06
- DDR2: inhibitor; biochemical pActivity 6.0
- DYRK1A: inhibitor; biochemical pActivity 5.81
- EGFR: inhibitor; biochemical pActivity 5.72
- EPHA1: inhibitor; biochemical pActivity 6.3
- EPHA2: inhibitor; biochemical pActivity 6.26
- EPHA4: inhibitor; biochemical pActivity 5.87
- EPHA5: inhibitor; biochemical pActivity 6.1
- EPHA7: inhibitor; biochemical pActivity 5.92
- EPHB1: inhibitor; biochemical pActivity 6.1
- EPHB2: inhibitor; biochemical pActivity 5.99
- EPHB3: inhibitor; biochemical pActivity 5.64
- EPHB4: inhibitor; biochemical pActivity 6.16
- EPHB6: inhibitor; biochemical pActivity 6.05
- ERBB3: inhibitor; biochemical pActivity 5.87
- ERN1: inhibitor; biochemical pActivity 5.93
- ERN2: inhibitor; biochemical pActivity 6.06
- FECH: inhibitor; biochemical pActivity 5.88
- FER: inhibitor; biochemical pActivity 6.16
- FES: inhibitor; biochemical pActivity 6.12
- FGFR1: inhibitor; biochemical pActivity 6.04
- FLT3: inhibitor; biochemical pActivity 6.25
- FLT4: inhibitor; biochemical pActivity 5.78
- FN3K: inhibitor; biochemical pActivity 5.93
- FRK: inhibitor; biochemical pActivity 6.36
- FYN: inhibitor; biochemical pActivity 6.36
- GAK: inhibitor; biochemical pActivity 6.02
- GRAMD1A: inhibitor; biochemical pActivity 5.86
- GSK3A: inhibitor; biochemical pActivity 6.3
- GSK3B: inhibitor; biochemical pActivity 6.25
- HCK: inhibitor; biochemical pActivity 6.0
- IGF1R (insulin like growth factor 1 receptor): inhibitor; biochemical pActivity 5.97
- IKBKE: inhibitor; biochemical pActivity 5.97
- INSR: inhibitor; biochemical pActivity 6.01
- IRAK1: inhibitor; biochemical pActivity 5.74
- IRAK3: inhibitor; biochemical pActivity 6.2
- IRAK4: inhibitor; biochemical pActivity 5.83
- JAK1: inhibitor; biochemical pActivity 6.05
- JAK2: inhibitor; biochemical pActivity 5.98
- LATS1: inhibitor; biochemical pActivity 5.83
- LIMK1: inhibitor; biochemical pActivity 5.99
- LIMK2: inhibitor; biochemical pActivity 5.79
- LYN: inhibitor; biochemical pActivity 6.23
- MAP2K1: inhibitor; biochemical pActivity 5.8
- MAP2K3 (mitogen-activated protein kinase kinase 3): inhibitor; biochemical pActivity 5.91
- MAP2K5: inhibitor; biochemical pActivity 5.9
- MAP2K6: inhibitor; biochemical pActivity 6.03
- MAP3K1: inhibitor; biochemical pActivity 5.99
- MAP3K11: inhibitor; biochemical pActivity 5.89
- MAP3K12: inhibitor; biochemical pActivity 6.07
- MAP3K2: inhibitor; biochemical pActivity 5.94
- MAP3K20: inhibitor; biochemical pActivity 5.9
- MAP3K3: inhibitor; biochemical pActivity 5.9
- MAP3K4: inhibitor; biochemical pActivity 5.87
- MAP3K5: inhibitor; biochemical pActivity 5.95
- MAP3K6: inhibitor; biochemical pActivity 5.92
- MAP4K1: inhibitor; biochemical pActivity 6.11
- MAP4K2: inhibitor; biochemical pActivity 6.05
- MAP4K3: inhibitor; biochemical pActivity 5.84
- MAP4K5: inhibitor; biochemical pActivity 5.78
- MAPK1: inhibitor; biochemical pActivity 6.01
- MAPK11: inhibitor; biochemical pActivity 5.98
- MAPK14: inhibitor; biochemical pActivity 6.15
- MAPK3: inhibitor; biochemical pActivity 6.07
- MAPK7: inhibitor; biochemical pActivity 5.87
- MAPK8: inhibitor; biochemical pActivity 5.86
- MAPK9: inhibitor; biochemical pActivity 6.06
- MAPKAPK2: inhibitor; biochemical pActivity 5.9
- MARK2: inhibitor; biochemical pActivity 5.83
- MARK3: inhibitor; biochemical pActivity 5.69
- MARK4 (microtubule affinity regulating kinase 4): inhibitor; biochemical pActivity 5.84
- MDN1: inhibitor; biochemical pActivity 6.1
- MELK: inhibitor; biochemical pActivity 5.76
- MERTK: inhibitor; biochemical pActivity 6.53
- MET: inhibitor; biochemical pActivity 5.93
- MST1R: inhibitor; biochemical pActivity 6.01
- MTOR: inhibitor; biochemical pActivity 6.72
- MYLK3: inhibitor; biochemical pActivity 5.87
- NEK1: inhibitor; biochemical pActivity 5.74
- NEK2: inhibitor; biochemical pActivity 6.02
- NEK3: inhibitor; biochemical pActivity 5.88
- NEK9: inhibitor; biochemical pActivity 6.14
- NQO1: inhibitor; biochemical pActivity 5.75
- NUAK1: inhibitor; biochemical pActivity 5.72
- PAK4: inhibitor; biochemical pActivity 5.87
- PHKG2: inhibitor; biochemical pActivity 5.96
- PI4K2A: biochemical pActivity 4.16
- PI4K2B (phosphatidylinositol 4-kinase type 2 beta): biochemical pActivity 4.16
- PI4KA: biochemical pActivity 4.16
- PI4KB: biochemical pActivity 4.16
- PIK3C2A: inhibitor; biochemical pActivity 6.23
- PIK3C2B: inhibitor; biochemical pActivity 6.27
- PIK3C3: inhibitor; biochemical pActivity 6.26
- PIK3CA: inhibitor; biochemical pActivity 7.27
- PIK3CB: inhibitor; biochemical pActivity 6.46
- PIK3CD: inhibitor; biochemical pActivity 7.39
- PIK3CG: inhibitor; biochemical pActivity 6.55
- PIM1: inhibitor; biochemical pActivity 6.39
- PIM2: inhibitor; biochemical pActivity 5.9
- PKMYT1: inhibitor; biochemical pActivity 6.05
- PKN1: inhibitor; biochemical pActivity 5.89
- PKN2: inhibitor; biochemical pActivity 5.88
- PLK4: inhibitor; biochemical pActivity 6.09
- PRKACA: inhibitor; biochemical pActivity 5.82
- PRKACB (protein kinase cAMP-activated catalytic subunit beta): inhibitor; biochemical pActivity 6.07
- PRKAG1: inhibitor; biochemical pActivity 6.29
- PRKAG2: inhibitor; biochemical pActivity 6.27
- PRKCA: inhibitor; biochemical pActivity 5.74
- PRKCB: inhibitor; biochemical pActivity 5.79
- PRKCD: inhibitor; biochemical pActivity 5.73
- PRKCI: inhibitor; biochemical pActivity 5.82
- PRKCQ: inhibitor; biochemical pActivity 5.69
- PRKD2: inhibitor; biochemical pActivity 5.89
- PRKD3: inhibitor; biochemical pActivity 5.88
- PRKDC: inhibitor; biochemical pActivity 6.26
- PRKG1: inhibitor; biochemical pActivity 6.04
- PTK2: inhibitor; biochemical pActivity 6.08
- PTK2B: inhibitor; biochemical pActivity 6.37
- PTK6: inhibitor; biochemical pActivity 6.09
- PYGL: inhibitor; biochemical pActivity 6.03
- RET: inhibitor; biochemical pActivity 6.04
- RIOK2: inhibitor; biochemical pActivity 6.15
- RIPK3 (receptor interacting serine/threonine kinase 3): inhibitor; biochemical pActivity 5.68
- ROCK1: inhibitor; biochemical pActivity 5.99
- ROCK2: inhibitor; biochemical pActivity 6.05
- RPS6KA1: inhibitor; biochemical pActivity 5.89
- RPS6KA3 (ribosomal protein S6 kinase A3): inhibitor; biochemical pActivity 5.96
- RPS6KA4 (ribosomal protein S6 kinase A4): inhibitor; biochemical pActivity 5.92
- RPS6KA5: inhibitor; biochemical pActivity 6.05
- RPS6KA6: inhibitor; biochemical pActivity 6.36
- RPS6KB1: inhibitor; biochemical pActivity 6.01
- SIK2: inhibitor; biochemical pActivity 6.08
- SIK3: inhibitor; biochemical pActivity 5.75
- SLC25A5: inhibitor; biochemical pActivity 5.71
- SLK: inhibitor; biochemical pActivity 5.89
- SPR: inhibitor; biochemical pActivity 6.06
- SRC: inhibitor; biochemical pActivity 6.37
- STK10: inhibitor; biochemical pActivity 5.76
- STK11: inhibitor; biochemical pActivity 5.61
- STK16: inhibitor; biochemical pActivity 5.88
- STK3: inhibitor; biochemical pActivity 5.95
- STK4 (serine/threonine kinase 4): inhibitor; biochemical pActivity 5.98
- STRADA: inhibitor; biochemical pActivity 5.81
- SYK: inhibitor; biochemical pActivity 6.2
- TAOK1: inhibitor; biochemical pActivity 6.08
- TAOK2: inhibitor; biochemical pActivity 5.96
- TAOK3: inhibitor; biochemical pActivity 6.01
- TBK1: inhibitor; biochemical pActivity 6.09
- TEC: inhibitor; biochemical pActivity 6.18
- TESK1: inhibitor; biochemical pActivity 6.87
- TGFBR1: inhibitor; biochemical pActivity 6.09
- TNK1: inhibitor; biochemical pActivity 6.15
- TNK2: inhibitor; biochemical pActivity 6.22
- TP53RK: inhibitor; biochemical pActivity 5.75
- TTK: inhibitor; biochemical pActivity 5.84
- TUBB6: inhibitor; biochemical pActivity 5.84
- ULK1: inhibitor; biochemical pActivity 5.81
- ULK3: inhibitor; biochemical pActivity 6.19
- VDAC3: inhibitor; biochemical pActivity 6.03
- WEE1: inhibitor; biochemical pActivity 5.93
- YES1 (YES proto-oncogene 1, Src family tyrosine kinase): inhibitor; biochemical pActivity 6.34

Compound: SKF-18267
